Organism: Bos taurus
Source: Gene Ontology annotations
Aspect: molecular function
Evidence codes: IEA electronic annotation

Genes annotated directly (1):
- SMPD3: enables, IEA

GO term: neutral sphingomyelin phosphodiesterase activity
Catalysis of the reaction: H2O + sphingomyelin = ceramide + choline phosphate + H+ in a neutral environment.
Identifier: GO:0061751
Synonyms: neutral SMase; neutral sphingomyelinase
Parent terms: is a sphingomyelin phosphodiesterase activity
